Gene set: L-glutamine transmembrane transporter activity
Species: Homo sapiens
Database: Harmonizome dataset GO Molecular Function Annotations 2023
Description: Catalysis of the transfer of L-glutamine from one side of a membrane to the other. L-glutamine is 2-amino-4-carbamoylbutanoic acid. (Gene Ontology, GO_0015186)
Link: http://amigo.geneontology.org/amigo/term/GO:0015186
Set type: molecular function
Association: gene-molecular function associations from curated gene annotations
Measurement: association by literature curation

Genes (9):
SLC1A4, SLC38A6, SLC1A5, SLC38A2, SLC38A3, SLC38A7, SLC38A1, SLC38A9, SLC38A5
